# BL1996 (DDB1)

Organism: Homo sapiens
Source: Harmonizome dataset NURSA Protein Complexes
Set type: protein complex
Association: protein-protein complex associations by identification of protein in complex recovered using IP-MS
Measurement: protein complex by immuno-precipitation followed by mass spectrometry

Genes (85):
- ACTB (actin beta)
- API5 (apoptosis inhibitor 5)
- ARFGAP2 (ARF GTPase activating protein 2)
- CAND1 (cullin associated and neddylation dissociated 1)
- CHTF18 (chromosome transmission fidelity factor 18)
- CLASP1 (cytoplasmic linker associated protein 1)
- CLNS1A (chloride nucleotide-sensitive channel 1A)
- CPSF1 (cleavage and polyadenylation specific factor 1)
- CSE1L (chromosome segregation 1 like)
- DDX39A (DExD-box helicase 39A)
- DDX42 (DEAD-box helicase 42)
- DDX5 (DEAD-box helicase 5)
- ECT2 (epithelial cell transforming 2)
- EEF1A1 (eukaryotic translation elongation factor 1 alpha 1)
- EFTUD2 (elongation factor Tu GTP binding domain containing 2)
- EIF4A1 (eukaryotic translation initiation factor 4A1)
- EIF4A2 (eukaryotic translation initiation factor 4A2)
- EIF4A3 (eukaryotic translation initiation factor 4A3)
- ELAVL1 (ELAV like RNA binding protein 1)
- GATAD2B (GATA zinc finger domain containing 2B)
- GCFC2 (GC-rich sequence DNA-binding factor 2)
- GTF2I (general transcription factor IIi)
- HCFC1 (host cell factor C1)
- HLTF (helicase like transcription factor)
- HNRNPK (heterogeneous nuclear ribonucleoprotein K)
- HNRNPU (heterogeneous nuclear ribonucleoprotein U)
- HSP90AA1 (heat shock protein 90 alpha family class A member 1)
- HSP90AB1 (heat shock protein 90 alpha family class B member 1)
- HSPA1B (heat shock protein family A (Hsp70) member 1B)
- HSPA8 (heat shock protein family A (Hsp70) member 8)
- HSPB1 (heat shock protein family B (small) member 1)
- IPO5 (importin 5)
- ISY1 (ISY1 spliceosome associated protein)
- JUP (junction plakoglobin)
- KDM1A (lysine demethylase 1A)
- KIFC1 (kinesin family member C1)
- KPNB1 (karyopherin subunit beta 1)
- LMNA (lamin A/C)
- LRRC1 (leucine rich repeat containing 1)
- MAP2K2 (mitogen-activated protein kinase kinase 2)
- MAP2K7 (mitogen-activated protein kinase kinase 7)
- MATR3 (matrin 3)
- MED25 (mediator complex subunit 25)
- MSH2 (mutS homolog 2)
- MTA2 (metastasis associated 1 family member 2)
- NCAPG (non-SMC condensin I complex subunit G)
- NIBAN2 (niban apoptosis regulator 2)
- NUP107 (nucleoporin 107)
- NUP153 (nucleoporin 153)
- OBI1 (ORC ubiquitin ligase 1)
- PARP1 (poly(ADP-ribose) polymerase 1)
- PCBP1 (poly(rC) binding protein 1)
- PCBP2 (poly(rC) binding protein 2)
- PFKP (phosphofructokinase, platelet)
- PHGDH (phosphoglycerate dehydrogenase)
- PKN1 (protein kinase N1)
- PLIN3 (perilipin 3)
- PML (PML nuclear body scaffold)
- PMS2 (PMS1 homolog 2, mismatch repair system component)
- POU2F1 (POU class 2 homeobox 1)
- PUF60 (poly(U) binding splicing factor 60)
- RACGAP1 (Rac GTPase activating protein 1)
- RANGAP1 (Ran GTPase activating protein 1)
- RBM39 (RNA binding motif protein 39)
- RFC4 (replication factor C subunit 4)
- RUVBL1 (RuvB like AAA ATPase 1)
- RUVBL2 (RuvB like AAA ATPase 2)
- SEPTIN2 (septin 2)
- SLX9 (SLX9 ribosome biogenesis factor)
- SMARCE1 (SWI/SNF related BAF chromatin remodeling complex subunit E1)
- SMC3 (structural maintenance of chromosomes 3)
- SND1 (staphylococcal nuclease and tudor domain containing 1)
- SRRM2 (serine/arginine repetitive matrix 2)
- STAT3 (signal transducer and activator of transcription 3)
- TARDBP (TAR DNA binding protein)
- TCP1 (t-complex 1)
- TRIM28 (tripartite motif containing 28)
- TRIM33 (tripartite motif containing 33)
- TRIP13 (thyroid hormone receptor interactor 13)
- TUBA3E (tubulin alpha 3e)
- TUBB (tubulin beta class I)
- VIM (vimentin)
- WRNIP1 (WRN helicase interacting protein 1)
- XRCC6 (X-ray repair cross complementing 6)
- YWHAE (tyrosine 3-monooxygenase/tryptophan 5-monooxygenase activation protein epsilon)
